Organism: Homo sapiens
Source: ChEA3 tissue library, retina
Content: genes co-expressed with the factor in samples of this tissue

Co-expressed genes (300):
ZNF248 PTPRD TMTC2 NWD2 RNF144A PAX6 SORCS1 PTPRO C2CD5 SOX2 ZNF117 ZNF84 VASH2 LRRN3 GRIA2 ADGRL2 NCAM1 MAPK8 CUX2 NR2E1 ARHGAP21 SENP7 SEMA6A TIA1 ARHGEF26
HECTD2 CREBZF PLPPR1 SRGAP3 ZFP62 MYB ERV3-1 KIDINS220 PURG THSD7A NKTR ZNF300 MAGI1 TTC14 CNR1 RBM5 STOX2 LRRTM2 MAB21L1 DMTF1 KIAA0408 SLC4A8 TRIM24 TMTC4 PLXNC1
CELF2 JAKMIP2 RNPC3 DENND11 SNRPGP10 DTX4 PNISR SCN3A AIF1L LGR4 DPY19L2 RIMS3 ZSWIM5 GRIP1 STON1 TRIM71 CCDC39 NHLRC3 FUT9 GTF2IP1 MOB3B PDE7A GTF2IRD2B CCDC88A MTERF2
CLK1 KMT5B ZKSCAN7 RP3-403A15.5 CCDC14 SLC25A27 NAALAD2 CASD1 CEP41 TNKS KIF5C ZNF596 ZNF704 BHLHE22 SCN2A NBPF12 CXXC4 SFPQ POGZ DCLK2 ZNF354C FGF9 EPM2AIP1 HNRNPH1 PGAP1
PKIA TOP2B CAMK4 SULT1C4 ADGRB3 PTPRZ1 CREB1 RIPOR2 TOX HNRNPDL NES MEIS1 MARCKS CASTOR3P RIMKLB GPM6A SESTD1 MEX3A CPSF6 SATB1 WDR48 SF3B1 WDR19 ANKRD10 ZC2HC1A
NSD3 TFDP2 EPHA5 ARGLU1 EPC2 KLF12 ASCL1 KLHL7 NR2C2 INPP5F BACH2 ZNF608 RP11-248C1.3 DCLK1 RCBTB2 RFX3 ANAPC4 KCNMB4 POU3F2 RP11-213G2.5 CYP2C8 FBXW7 PTF1A KIT PTCH1
PCGF3 HEYL STAG3 NEUROG2 CCNT2 CLVS1 LSM11 FNBP1L P2RY1 PLCH1 ZNF454 TRIM67 AGAP4 RRN3P1 OGA MED28 CNTRL XPR1 CSRNP3 MTERF4 FZD5 ILDR2 C14orf39 TSTD2 RBM4B
STMN1 SCUBE3 PPIEL NAA16 MAP3K7 RP11-480N24.4 ZNF22 PAN3 CYP4F25P RP11-488L18.6 PRDM13 SREK1 SSBP2 CTD-2195M15.1 DACH1 PHIP ZNF528 NRCAM AGO4 FAM184B GLI3 MVB12B GNG2 PTMA ST6GAL2
ZBTB10 PGM2L1 FSTL4 FUBP1 ZNF789 PCDHB15 GRIN3A TRMT13 GRIA4 UHRF2 ASXL3 SMARCAD1 P2RY12 MARCHF6 AF186192.5 TMEM178A TAC1 FYN KALRN AP002530.2 UBR5 TRDMT1 LHX9 RORB RP11-798K23.5
SOX4 ADGRA1 GRIA1 TRIM52 MAGEE2 ZHX2 USP47 UBXN7 FOXN4 TRIM33 FGFBP3 ADAMTS18 GTF2IP4 C8orf44 UBN2 AP4B1 ENKUR MATR3 RNF146 CGN C11orf87 B3GALNT1 SECISBP2 MRPL9P1 C3orf70
NOVA1 CCNA1 TFAP2B SLCO5A1 ZNF385D TCP11X2 ZEB2 ADAM1A ADAM22 BCHE TMEM218 C2orf68 ZNF140 REEP1 ATAT1 HP1BP3 NSUN6 FAM76B CDH20 CEP170 ZSCAN9 GRM3 KANSL3 TTC21B CADM3
GTF2I NSG2 GREB1 B3GALT2 ZNF711 TRIM45 PCDH8 ZDHHC17 CEP68 ZBED5 KIAA1549 SORCS2 GRIK2 SKIDA1 NSD1 TENM4 LGR5 CHD7 CNOT6 C9orf72 H3-3A MLLT10 ZNF512 RNF38 DCAF16

Transcription factor: ZNF662 (zinc finger protein 662)
